Exercise Intolerance
Homo sapiens, Rat Genome Database disease ontology annotations

A symptom primarily found in cardiorespiratory disorders. It is also a common symptom in chronic fatigue syndrome.

Identifier: DOID:9006878
Synonyms: SLC25A32-RELATED CONDITION
Parent terms: is a Signs and Symptoms
Evidence codes: IAGP association of genotype and phenotype; ISO sequence orthology

Genes annotated directly (16):
- ACTL6A (actin like 6A): IAGP from ClinVar PMID:25741868
- COQ8B (coenzyme Q8B): IAGP from ClinVar
- CYC1 (cytochrome c1): IAGP from ClinVar PMID:28492532
- DNM1 (dynamin 1): ISO from OMIA PMID:18806795
- LMNA (lamin A/C): IAGP from ClinVar PMID:10908904
- MSL2 (MSL complex subunit 2): IAGP from ClinVar
- MT-CYB (mitochondrially encoded cytochrome b): IAGP from ClinVar; IAGP from ClinVar PMID:10502593; IAGP from ClinVar PMID:11464242; 1 more
- MT-TG (mitochondrially encoded tRNA glycine): IAGP from ClinVar PMID:32906214
- MTFMT (mitochondrial methionyl-tRNA formyltransferase): IAGP from ClinVar PMID:21907147
- PHIP (PHIP subunit of CUL4-Ring ligase complex): IAGP from ClinVar PMID:25741868
- POLG (DNA polymerase gamma, catalytic subunit): IAGP from ClinVar PMID:26467025
- PTEN (phosphatase and tensin homolog): IAGP from ClinVar PMID:21828076
- RYR1 (ryanodine receptor 1): IAGP from ClinVar PMID:25741868
- SLC25A32 (solute carrier family 25 member 32): IAGP from OMIM; IAGP from ClinVar PMID:25741868; IAGP from ClinVar PMID:26933868; 1 more
- SYNE1 (spectrin repeat containing nuclear envelope protein 1): IAGP from ClinVar
- VPS13D (vacuolar protein sorting 13 homolog D): IAGP from ClinVar PMID:25741868
